# Pyramidal cells

Organism: Homo sapiens
Source: PanglaoDB
Organ: Brain
Germ layer: Ectoderm

Canonical markers (27):
- ADRB2 (adrenoceptor beta 2)
- AGER (advanced glycosylation end-product specific receptor)
- CALB1 (calbindin 1)
- CCK (cholecystokinin)
- CCM2 (CCM2 scaffold protein)
- DAB1 (DAB adaptor protein 1)
- EMX1 (empty spiracles homeobox 1)
- GRIN2D (glutamate ionotropic receptor NMDA type subunit 2D)
- GRM1 (glutamate metabotropic receptor 1)
- GRM5 (glutamate metabotropic receptor 5)
- KCNB1 (potassium voltage-gated channel subfamily B member 1)
- KCNB2 (potassium voltage-gated channel subfamily B member 2)
- KCND2 (potassium voltage-gated channel subfamily D member 2)
- KCND3 (potassium voltage-gated channel subfamily D member 3)
- KCNN4 (potassium calcium-activated channel subfamily N member 4)
- KCNQ2 (potassium voltage-gated channel subfamily Q member 2)
- KCNQ3 (potassium voltage-gated channel subfamily Q member 3)
- MAP2 (microtubule associated protein 2)
- NR4A2 (nuclear receptor subfamily 4 group A member 2)
- OXTR (oxytocin receptor)
- PCP4 (Purkinje cell protein 4)
- PDE2A (phosphodiesterase 2A)
- RTN4 (reticulon 4)
- SATB2 (SATB homeobox 2)
- SPINK8 (serine peptidase inhibitor Kazal type 8 (putative))
- SYNPR (synaptoporin)
- YWHAZ (tyrosine 3-monooxygenase/tryptophan 5-monooxygenase activation protein zeta)

Other markers (8):
NRGN, FEZF2, POU3F1, CD3E, GRIA3, CAMK2A, TBR1, DLG4
